Delta24-sterol reductase activity
Xenopus laevis, Gene Ontology annotations

Catalysis of the reaction: NADP+ + 5-alpha-cholest-7-en-3-beta-ol = NADPH + H+ + 5-alpha-cholesta-7,24-dien-3-beta-ol.

Identifier: GO:0050614
Synonyms: D24-sterol reductase activity
Parent terms: is a oxidoreductase activity, acting on the CH-CH group of donors, NAD or NADP as acceptor
Aspect: molecular function
Evidence codes: IEA electronic annotation

Genes annotated directly (2):
- dhcr24.S (24-dehydrocholesterol reductase S homeolog): enables, IEA
- dhcr24.L (24-dehydrocholesterol reductase L homeolog): enables, IEA
